Organism: Danio rerio
Source: Gene Ontology annotations
Aspect: biological process
Evidence codes: IEA electronic annotation

Genes annotated directly (1):
- drd3 (dopamine receptor D3): involved in, IEA

GO term: behavioral response to cocaine
Any process that results in a change in the behavior of an organism as a result of a cocaine stimulus.
Identifier: GO:0048148
Synonyms: behavioural response to cocaine
Parent terms: is a adult behavior; part of response to cocaine
